DACH1 (dachshund family transcription factor 1)
Homo sapiens, ChEA3 tissue library, retina

Content: genes co-expressed with the factor in samples of this tissue

Co-expressed genes (300):
TMTC4, RNF38, MAPK8, KMT5B, ZIC5, C14orf39, SENP7, STOX2, PTPRO, TRIM24, KLF12, H3-3A, KIAA0408, SESTD1, GPM6A, ZNF117, ZNF84, TRIM71, DMTF1, HNRNPDL, TIA1, ANKRD10, CCNT2, EPC2, C2CD5,
UBXN7, RP3-403A15.5, CRACD, PTPRD, ADGRL2, MLLT10, RNF144A, ARHGEF7, MATR3, CASD1, ZIC2, CXXC4, VASH2, ZNF22, NSD3, WDR48, PDE7A, SOX2, SLC4A8, TMTC2, TNKS, TMEM169, PGAP1, KIF5C, SORCS1,
KIDINS220, ZNF608, ARGLU1, SF3B1, JAKMIP2, GOLGA6L9, FNBP1L, SNAPC3, ROBO2, MEX3A, BHLHE22, CNOT6, SMARCAD1, CREB1, NREP, KLHL7, GRIA2, TSTD2, DCLK1, PLEKHA8, PNISR, MTF2, GTF2I, ARK2C, NWD2,
NCAM1, SEMA6A, ZSCAN9, CLK1, RBM8A, PURG, FAM117B, NR2C1, MBTD1, TFDP2, ZFP62, SPAST, POGZ, NAA16, SFPQ, ZSWIM5, PAX6, MARCHF6, YPEL1, GTF2IP1, MEIS1, CREBZF, HECTD2, WDR19, EPC1,
MAP3K7, SSBP2, ZIC3, LRRN3, OGA, DCLK2, TOX, XPR1, THSD7A, ZNF662, PTMA, GTF2IP4, GLCCI1, ZDHHC17, ZNF512, TTC14, CD200, SRGAP3, PCGF3, RFX3, HNRNPH1, NRCAM, NAALAD2, MYEF2, INSM1,
PCDHB15, RCOR3, TCF12, EPM2AIP1, TOP2B, KLHL23, KDM3A, DHX36, FUBP1, SIRT1, CCDC14, NKTR, EFS, DCTN4, PHF10, DTX4, ZBED5, PAN3, ZKSCAN7, SNRPGP10, SLC25A36, RSRC2, YTHDC1, ERV3-1, MSANTD3-TMEFF1,
MTERF2, PBRM1, ADAMTS18, ZBTB26, GABPB1, NR2C2, BCL7A, C9orf72, ZNF300, ZC2HC1A, ZKSCAN2, DPY19L2, BACH2, RBPJ, HNRNPK, MSL2, SPIN1, RIMS3, WSB1, CGGBP1, ZBTB18, CUX2, ARHGEF26, TRMT13, USPL1,
ARL5B, CDK5R1, RBBP4, SLC16A9, DHX9, RRN3P1, CELF2, ZBTB39, PRPF39, SECISBP2, TRIM9, ZNF781, ZBTB10, ZNF154, RNPC3, PHC1, ATL1, CCDC39, SLC25A27, VANGL2, TRIM33, FAM76B, INPP5F, SUPT20H, PPM1L,
STMN1, CCT6A3P, ZNF711, ADGRB3, GRIP1, RBM5, ANAPC4, REV1, UBXN2B, CCDC112, DNAJC8P1, ZNF197, CHD4, SCN3A, HNRNPA3, ING3, TOX3, NBPF12, GSK3B, AASDHPPT, SUPT7L, CHRNB4, SOX4, RP11-616K6.1, SH2D7,
GREB1, MAGI1, TRIM52, CDH20, ZNF532, SMARCA5, NR2E1, FAM184A, SLITRK5, PKIA, AIF1L, AGO4, CNR1, EIF4G2, PLEKHG1, LHX9, KCNMB4, CIB4, CNTRL, CPSF6, MOB3B, NES, U2SURP, AGAP4, C2orf68,
DCP1A, EML1, FGFBP3, PUM2, SAMTOR, FZD5, ZKSCAN1, PRP4K, CSRNP3, RAB2B, ZNF248, EMSY, SULT1C4, SREK1, SRSF10, SIX6, CEP41, ZNF3, ZNF354C, RND2, ZSCAN26, HNRNPU, OLIG2, UBA5, GTF2IRD2B,
SOS2, CTNND2, RCOR2, MARCKS, ARHGAP21, ACVR2B, CCNA1, PLXNC1, KAT6B, CCDC88A, TMEM121B, MYO16, LZTFL1, MAB21L1, TET3, UHRF2, TTC21B, NOL4, TCAF1, SRSF11, REM2, FUT9, ZNF738, ZKSCAN8, ZNF195
